Organism: Rattus norvegicus
Source: Gene Ontology annotations
Aspect: molecular function
Evidence codes: IBA biological aspect of ancestor; IEA electronic annotation; ISS sequence or structural similarity

Genes annotated directly (2):
- Cdadc1: enables, IBA
- Dctd: enables, IEA; ISS; IBA

GO term: dCMP deaminase activity
Catalysis of the reaction: dCMP + H2O = dUMP + NH4+.
Identifier: GO:0004132
Parent terms: is a hydrolase activity, acting on carbon-nitrogen (but not peptide) bonds, in cyclic amidines; is a deaminase activity
